Organism: Sus scrofa
Source: Gene Ontology annotations
Aspect: molecular function
Evidence codes: IEA electronic annotation

Genes annotated directly (1):
- PRKCA (protein kinase C alpha): enables, IEA

GO term: histone H3T6 kinase activity
Catalysis of the reaction: histone H3-threonine (position 6) + ATP = histone H3-phosphothreonine (position 6) + ADP. This reaction is the addition of a phosphate group to the threonine residue at position 6 of histone H3.
Identifier: GO:0035403
Synonyms: histone H3-T6 kinase activity; histone kinase activity (H3-T6 specific); histone threonine kinase activity (H3-T6 specific); histone-threonine kinase activity (H3-T6 specific)
Parent terms: is a protein serine/threonine kinase activity; is a histone H3 kinase activity
